Gene list: MP_ABNORMAL_GAMMA_DELTA_T_CELL_DIFFERENTIATION
Species: Mus musculus
Database: MSigDB 2026.2.Mm, Mammalian Phenotype Ontology
Description: atypical production of or inability to produce gamma-delta T cells, and/or accumulation of gamma-delta T cell precursors
Exact source: MP:0008356

Members (6):
- Cd247 (CD247 antigen)
- Il2rg (interleukin 2 receptor, gamma chain)
- Il7r (interleukin 7 receptor)
- Lat (linker for activation of T cells)
- Rag2 (recombination activating gene 2)
- Jag2 (jagged 2)
